GO term: iron import into the mitochondrion
Species: Gallus gallus
Database: Gene Ontology annotations
Description: The process in which iron is transported from the cytosol into the mitochondrial matrix.
Identifier: GO:0048250
Synonyms: mitochondrial iron cation transmembrane transport; mitochondrial iron transport
Parent terms: is a iron ion transmembrane transport
Aspect: biological process
Evidence codes: IBA biological aspect of ancestor; IEA electronic annotation

Genes annotated directly (1):
- SLC25A37 (solute carrier family 25 (mitochondrial iron transporter), member 37): involved in, IBA; IEA
